Growth arrest lines
Homo sapiens, Human Phenotype Ontology gene annotations

Growth arrest lines are alternating transverse rings of sclerosis at the metaphysis of a long bone.

Identifier: HP:0031164
Synonyms: Growth resumption lines; Harris lines
Parent terms: is a Metaphyseal striations

Genes with this phenotype in their diseases (1):
- ADA (adenosine deaminase): severe combined immunodeficiency, autosomal recessive, T cell-negative, B cell-negative, NK cell-negative, due to adenosine deaminase deficiency (OMIM:102700)
